Organism: Homo sapiens
Source: ChEA3 tissue library, endocrine glands
Content: genes co-expressed with the factor in samples of this tissue

Co-expressed genes (299):
SPATA31E1, AC011406.2, SP9, RPL7P25, OR2J4P, SLC6A19, OR11K2P, PRR30, NBPF7P, OR4A16, CICP8, TTC39DP, IL13, RP11-89B16.2, CICP11, AC010522.1, SSU72P6, SMPD4P2, NPAP1P6, SPACA1, CALHM3, OR7E105P, RP11-126O22.11, ADORA2BP1, KRT18P39,
MTND1P20, AIFM1P1, SLC22A14, RFPL4AP1, KARS1P1, GAGE12C, GAGE12D, DNM1P49, HMX2, SSU72L5, SRY, RP11-219G17.6, RP11-163O19.11, UCMA, PDLIM1P3, CEACAM18, RP11-1060J15.5, AC006509.4, CICP23, POM121L12, SSU72L4, TPT1P11, RP11-716A19.3, RP11-216N14.5, OR2M5,
GOLGA8EP, TTTY25P, THUMPD1P1, KIR3DP1, RP11-564C4.4, PGAM4P2, RP11-345P4.11, AC009237.10, CTC-360J11.4, BCRP6, TSBP1, OR2M7, RP11-536P16.4, SLC32A1, RP11-433P17.1, FAM90A17, RP11-1378G18.1, KRT74, USP17L22, CYP2A7P1, AK4P5, KRT17P1, FO538757.2, TRIM43, TRBV7-9,
AKR1B1P6, FECHP1, AP000350.8, YPEL5P2, RP11-344L13.1, TMEM256P1, AC092159.1, UNC93B2, RP11-241F15.5, CT45A1, KRTAP10-7, RP11-56P9.10, CYP2C59P, POTED, RP11-414H17.2, RP11-536P16.8, PRELID3BP10, HMGN2P30, KRTAP10-3, CTD-3148I10.9, PRAMEF6, RPL23AP4, RP11-4M23.4, RP11-90H3.1, RP11-347C12.12,
AC069282.6, CTD-3236F5.1, RP13-1056D16.2, CTC-523E23.10, USP17L16P, VSTM2B, TECRP2, SPACA3, RBPJP6, CIMAP1D, CICP22, AC007322.3, AC010141.1, KRTAP6-3, CFAP77, KIR2DS4, RP11-293B20.2, IGLV3-13, ZFRP1, RP11-356C4.6, HTR4, RP1-290I10.2, RP11-371E8.2, NUDT19P5, MTATP6P30,
IMPDH1P11, KRT8P40, RP11-440J4.2, TBC1D21, RPS24P16, H2BW2, SHMT1P1, RNF151, S100A7A, MARK2P15, PYDC1, RP11-129B9.2, GOLGA8DP, PIEZO1P2, PURG, CTB-96E2.2, AC006461.2, RP11-640N20.8, MAGEB6B, OR1X5P, GLDCP1, TUBB8P3, SLC28A1, CUBNP1, ANKRD26P3,
ODF4, MRPS31P1, CH507-152C13.4, RP11-281O15.7, RP11-382J24.2, ADAM6, KRT18P50, GRPEL2P3, DCAF13P2, PSMC1P13, RP11-5N19.3, FAM90A5, RP11-883G10.1, ELMO2P1, RP11-467J12.2, HNRNPH1P2, ABCD1P2, MARCKSL1P1, MYBPHL, GOLGA2P8, BX072566.1, SLC22A8, PLPPR5, CHRNA2, KRT16P1,
KB-1396H2.2, CAPN14, RPS4XP19, AL133244.1, UROC1, SPATA8, ABC14-864958H18.2, PGLYRP1, SEPTIN7P1, RP11-528A4.3, AKR1C8, RP11-288K12.1, HAPLN4, PDCD6IPP1, MTCO3P30, MTND2P13, RP11-708L7.9, RP11-333A23.2, EOMES, RP11-674I16.1, BCRP7, RP11-400K9.2, PROX2, XRCC6P4, CICP26,
KCNV2, WFDC12, RP11-302F12.2, WFIKKN1, OR2F1, KIR3DL1, RP11-102M11.1, THAP12P5, UOX, RP11-745H7.1, FIG4, ZBTB5, TERF1P5, RP1-232L24.4, GOT2P2, TAS1R1, RP11-4K3__A.3, RP1-102E24.9, ANKRD53, RP11-262H14.5, RP11-104C4.2, RFX8, AC010150.1, PRR23B, PUDPP2,
KRT25, CTD-3187F8.12, RP11-667F9.1, KRT18P24, RPS18P9, GPR32P1, RP11-115A14.1, TYW3, OR8D2, ADGRE1, SUMO1P2, RPL4P4, FOXD4L5, LLNLR-276E7.1, MTCYBP14, REXO1L6P, SEPHS1P1, LAIR2, CCDC87, USP17L9P, KRR1P1, RP11-178H8.3, MESP1, HSPD1P10, RABIF,
CFAP100, AK6, LILRA1, TRIL, POLG2, DNM1P34, RPL36AP15, RP11-632K20.6, TMBIM7P, KB-226F1.5, FAM90A14, FAM90A12, KISS1R, LINC02881, GAPDHP48, EGR4, RP11-144O23.22, GALR3, PTGFR, FZD9, CTC-451A6.5, RP11-548K12.1, GOLGA6C, OR6C72P, TM9SF4,
KRTAP10-11, CPB2, KCTD6, GPR137B, NPY2R, DNM1P31, ZNF559, GXYLT1P6, FCGR3B, GFRA3, FOLH1B, CABP1, PRPSAP2, REXO1L12P, PTMAP3, MYLKP1, HPSE2, EEF1E1-BLOC1S5, GSTA10P, PDE6H, TMEM41B, SMPD4P1, PNPLA8, NSRP1P1

Transcription factor: PRDM9 (PR/SET domain 9)
